Organism: Homo sapiens
Source: GeneSigDB
Tissue: Colon
Study organism: Human
Platform: Custom cDNA Array
Source paper: PMID 14973550, SuppTable11

Genes (215):
ACADVL, ACKR2, ADAM23, ADH4, AHNAK, AK5, AKR1A1, ANK1, APRT, ARAF, ARG1, ARID4A, AURKA, AZGP1, BAK1, BCL2, BMP6, BSX, BTF3, C16orf86, C4BPA, CA3, CA4, CAPG, CAPN2,
CCN3, CCNB2, CCT3, CCT4, CD3E, CD9, CDC42, CDC73, CDH13, CDH15, CDK2, CENPF, CHGA, CHI3L2, CHST13, CLIC5, CMC4, CNN1, CNTNAP1, COL5A1, CSE1L, CTBS, CTCF, CTSB, CUL2,
DAP3, DARS1, DCN, DDX17, DES, DLK1, DTNA, DUSP1, DUSP3, EEF1A1, EEF1B2, EFCAB13, EIF3E, ELAVL1, EPS15, EPS15L1, ERGIC1, ETFB, ETV4, FAM110B, FCGBP, FGB, FOLR2, GATA2, GATA3,
GCN1, GPC6, GPSM3, GRB14, GRIA1, GRM3, GSN, GSTA2, GSTT2B, HELZ, HIGD1A, HMGB1, HMGB2, HNRNPLL, HSF1, HSF4, IDE, IFITM1, IL10RA, IL2RB, IL6ST, ILK, INSR, IRF1, ITGA2,
ITGA5, ITGAL, KCNJ15, KCNMB1, KCTD20, KIAA0232, KRT6B, LDHA, LIAS, LPP, LRP2, MAMLD1, MAP2K7, MEIS1, MGLL, MLLT3, MMP13, MRE11, MTOR, MXD1, MYH11, NAA15, NDN, NDST3, NME1,
NOTCH2NLA, NPM1, NR2F6, NRAS, NTRK2, NUDT5, OLFM1, P4HA1, PCDH7, PFDN4, PLCD1, PLCG2, PPA1, PPP1R14A, PRKCB, PRNP, PTCH1, PTGS2, PTK2, PYGL, RAB7A, RACK1, RALB, RAN, RELA,
RELN, RFC4, RHEB, RPL29, RPL31, RPL37, RPL39, RPL5, RPL6, RPS15A, RPS21, RPS27, RPS6KB1, RPS7, RPSA, S100P, SAT1, SDC1, SDHD, SEMA3C, SERPINB5, SFN, SGSM3, SKIC2, SLC12A2,
SLC22A15, SLPI, SNRPC, SNRPE, SOCS2, SOX4, SOX9, SPI1, SPIB, SST, STMN1, SVIL, TAGLN, TFR2, TGFB1I1, TGFB3, THAP11, TJP3, TP53, TPM1, TPP2, TRIM64B, TSG101, TSPO, TTN,
TUBE1, UBA52, UBE2C, UCHL3, VCP, VPREB3, VWF, WWOX, XRCC1, YWHAZ, ZNF248, ZNF285, ZNF331, ZNF691, ZNF814

Signature: Colon_Bertucci04_245genes
Suppl. Table 1: List of cDNA clones differentially expressed between normal colon samples (n=23) and cancer colon samples (n=22).
